Organism: Homo sapiens
Source: DisGeNET, all sources
Class: Disease or Syndrome

Score below 0.1, mostly text-mined (29):
FLG CD14 IL4 IL13 NAT2 CRP ESR1 MS4A2 FCER2 GZMB IGHE IL4R IL6 IL15 IL18 MCC NOS1 NOS2 STAT6 ARHGEF5 TIMELESS PSIP1 HAVCR1 TLR7 TLR8
CHD7 NOD2 TSLP LELP1

Disease: Atopic disorders
UMLS: C0947961
